negative regulation of Wnt-Frizzled-LRP5/6 complex assembly
Rattus norvegicus, Gene Ontology annotations

Any process that stops, prevents or reduces the frequency, rate or extent of Wnt-Frizzled-LRP5/6 complex assembly.

Identifier: GO:1904723
Synonyms: down regulation of Frizzled-LRP5/6 complex assembly; down regulation of Wnt-FZD-LRP5/6 trimeric complex assembly; down regulation of Wnt-FZD-LRP5/6 trimeric complex formation; down-regulation of Frizzled-LRP5/6 complex assembly; down-regulation of Wnt-FZD-LRP5/6 trimeric complex assembly; down-regulation of Wnt-FZD-LRP5/6 trimeric complex formation
Parent terms: is a negative regulation of protein-containing complex assembly; is a regulation of Wnt-Frizzled-LRP5/6 complex assembly
Regulates: negatively regulates Wnt-Frizzled-LRP5/6 complex assembly
Aspect: biological process
Evidence codes: ISO sequence orthology

Genes annotated directly (1):
- Dkk1 (dickkopf WNT signaling pathway inhibitor 1): involved in, ISO
